# HSPA4L

Organism: Homo sapiens
Source: Harmonizome dataset Pathway Commons Protein-Protein Interactions
Set type: interacting protein
Association: protein-protein associations from low-throughput or high-throughput protein-protein interaction data
Measurement: association by data aggregation

heat shock 70kDa protein 4-like.  (NCBI Entrez Gene Database, 22824)

Genes (858):
HIGD1A, KRT80, RPL38, SMARCA4, TMA7, NIPSNAP2, SMC4, HNRNPK, SLC25A1, STBD1, KPNA2, RPS23, MAD2L1, ATP5MF, CCT2, TOMM22, CIZ1, UNC80, FUS, GATAD2A, RPL10, BEND5, RBM15, RPN1, HSPA1L,
SRPX, HNRNPH1, TMEM33, HAX1, YLPM1, ASPH, GART, CCT3, HSD17B12, ZNF638, RPL27, DNAJA3, RPL24, HSPA9, HADHA, SSR4, MTHFD2, TMPO, SLC25A3, CDC42EP1, RPL35A, GLO1, TRAFD1, HNRNPCL1, PPP6C,
TFG, MCMBP, COPG2, RPL30, STK3, SNRPA, AGL, DDX24, H1-2, TXLNG, HNRNPA2B1, SNRPD3, MCC, PPP2CA, TRAF6, GFAP, COPA, ZNF207, GPC6, MAIP1, KRT85, NONO, HLA-B, RPS2, CLN6,
KARS1, MBD3, KDELR2, ATP6V1G2, CHD4, PEF1, DNAJB6, CAPZB, RHBDD2, KRT78, SLC1A5, CSTA, SEC61A1, NF2, SLC25A33, RASSF1, GRWD1, TOP1, PPA1, KRT6A, SSR3, EIF5A2, AZGP1, PCNA, AGO2,
DIAPH1, ATG4A, PSMD3, SF3B3, PHB2, PHLDA1, MAGED2, TXN, IMMT, CPAP, MARS1, PCBP2, KEAP1, STK4, KRT24, NBR1, RPL23A, MDH2, SLC39A7, RPS18, SLC16A1, DYNC1LI1, SF3A1, SRSF3, RPS24,
SRSF2, HNRNPF, KRT76, RBMXL2, TTN, RPLP2, LAGE3, DDB1, DNAJC9, HERC2, MAP1S, HSPA1B, NADSYN1, PWP1, TUBB, RPS11, PPP3CB, WDR77, PRPF8, KYAT3, CCT8, DDX41, TIAL1, CTSA, APOBEC3B,
CYB5R3, H2BC13, PRPF6, EIF3H, MAP1B, OSGEP, G3BP1, RBBP6, NIPSNAP1, SMC1A, MYO1B, EEF1A1, WDR62, TUBB3, GPI, ACOT8, MMP2, NPM1, RPL19, CLPX, RPL4, XPO5, KRT5, RBM15B, S100A11,
XRCC5, RPL10L, USP7, DNAJA2, MRPS11, MRPS14, DNAJC7, AP1G1, AGO1, SAFB2, RPL29, RPLP0, SRRT, LIN7A, KRT13, KRT8, TPR, MOV10, SPTBN1, DDX3X, BAG2, DSP, VAPB, HUWE1, EPRS1,
GSTP1, RPS5, SRSF11, NOM1, CLPP, MPP2, EEF2, RNPS1, BAG6, EIF4A1, PRDX4, KRT2, CCT5, NUP188, IGF2BP3, SEC61B, XPO1, VSIG8, KRT10, GTF3C3, KNDC1, SNRPD1, RFC1, LTV1, DYNC1H1,
PPP1CC, DNAJB11, ATG4B, RPL28, ANAPC1, PLEC, KRT9, YAP1, U2AF2, XRN2, PRKDC, DUT, RNF41, HSPA2, OCRL, PACS1, VAPA, PUF60, NFKB1, SERBP1, STAT1, ARF6, SET, FANCI, IQGAP2,
PPP2R5C, RO60, RPS13, RTRAF, YBX3, ST13, ADRM1, KRT71, SRSF5, IPO5, DNAJB1, RANBP6, HSP90AB2P, ELOC, FLG2, HSP90AB1, RPL31, SLC25A22, SNRPC, FAM91A1, SMARCC2, TAB1, S100A9, NCOA5, NEK1,
PDIA6, CDIPT, TUBB2B, SLC25A6, RARS1, TUBA3C, ATXN10, KRT1, IRS4, KRT6B, GABARAPL2, UBA52, SLC25A4, RPL7, ACAT1, PRKAB1, LRRC47, VDAC1, DLST, CSTB, YWHAG, PABPC1, XRCC6, HNRNPAB, TUFM,
NOC3L, HNRNPDL, GUCY2F, RFC2, XPOT, NUDT21, TIMM50, IARS1, RAB11FIP5, CHTOP, TUBB6, DDX6, PTPN14, GCN1, WBP2, DSG4, RCN2, ALB, LARP1, EWSR1, SEC23B, KLHL12, BUB3, PSMC2, GET3,
CARM1, RPS7, TARDBP, CLINT1, DDX1, LYPLAL1, PKP1, MTHFD1L, AMOTL2, FOXK1, CSNK2A1, HNRNPC, TP53, TUBA1C, KRT6C, PALS1, LYAR, GAPDH, MAGED1, SNRNP27, H2BC21, PDXK, EIF2AK2, TUSC2, CYP2C8,
ARG1, PFN2, HSPB1, RAB7A, PEBP1, RAE1, RPL13A, PDIA3, IRGQ, PFN1, AIFM1, F8, BAG3, PRMT1, RBBP7, HNRNPA0, SRPRB, ATP5F1B, CLTC, SLC2A1, AGK, DNAJA4, RASSF5, PRPF39, ACTBL2,
FLG, RACK1, HEATR1, AURKB, CDC5L, GMDS, PUS7, LGALS3BP, RANBP3, TUBB2A, EXOSC2, PSMC5, SSB, HNRNPD, VIM, HSPD1, RPL23, HSPH1, HSF2, EIF3B, TNRC6B, EEF1D, CKAP4, FTO, PDCD6IP,
RSL1D1, AHCY, ATP5F1A, SLC25A19, FASN, ILF2, SDF2L1, HSPA8, MSH6, APEH, POLR2E, SSBP1, UBC, H4C6, PPP1CA, RPLP1, RPL14, FAR1, RBM12B, RUVBL2, DOK1, KHSRP, SUMO2, RBM22, HSD17B10,
RFC3, RAPGEF6, YAE1, PCMT1, TUBA1A, ACTB, UBE2S, BCL2L2-PABPN1, CLTCL1, SERPINH1, STUB1, STT3A, GRB2, TEAD3, RPL8, U2AF1, PRPF19, TTBK2, DHX8, PPP2R1A, ZCCHC8, FOXK2, SLC25A21, ILF3, RPS19,
DSG1, IMPDH2, ERP44, ATG16L1, POFUT2, TUBB1, CDSN, GLUD1, RFC4, HSPE1, SYNCRIP, ZNF326, NUP210, DPF2, HSF1, PLOD3, AAMP, TAF15, BSG, SEC24B, MYCBP2, UBL4A, HNRNPL, KRT16, FAU,
JUP, DOCK7, ATG3, AGO3, KRT33B, SNRPE, CANX, ECPAS, MRPS22, PAXIP1, OAT, YWHAE, GABARAP, IGF2BP1, PDHB, DGAT2L7P, ATP5F1C, DNAJC10, CUL3, STRBP, PHB1, NSMAF, RPS15A, LATS1, ATP2A2,
RPL36, PI4KA, ESYT2, TUBA1B, NDUFA8, TCEAL1, RPL15, RPTN, HNRNPM, RBM3, DHX36, TIMM13, SRSF1, NEK9, DOK2, PHGDH, RPS10, RPL7A, PRDX1, RCC2, DLAT, DOK7, GMPS, PRPF38B, KRT75,
HNRNPUL2, HNRNPUL1, SF3B4, ALDH1B1, SRRM2, GANAB, PGAM5, GARS1, TRIM21, CCT6A, GTPBP4, PPIA, ENO2, GET4, RPL6, SPTLC1, SMARCC1, HSPBP1, TERF2, SDF4, VCP, STAT2, SLC25A13, AMT, TMEM160,
HNRNPH3, MTHFD1, TUBB4B, POLDIP2, KRT35, HSPA6, PATJ, PTMA, PRKCI, RBBP4, IFIH1, RPN2, RPL18, MAP7D1, HSPA4, HSPA7, PLOD1, IQSEC1, UBA5, DAP3, KRT82, LZTR1, MCM3, SCO2, KCNH2,
EEF1A1P5, RUVBL1, FTSJ3, LIN7C, TSLIG3A, RRP1, LARS1, KRT31, LETM1, FBXO3, SLC25A12, PAICS, SFPQ, RPS3, CAD, NUP205, DLD, P4HB, COXFA4, NEDD4, TCP1, SDHA, STAT3, SNRNP200, MATR3,
KPNA3, PTBP1, SRSF9, RPL22, RPL12, SRSF7, SEC22B, MLF2, GABRB1, COPB1, RPS26, HNF4A, PLRG1, FLNB, GTF3C5, EIF3I, ANK2, SRP9, EBNA1BP2, LUC7L2, RPS4X, SNRPD2, TUBA4A, PPP2R2A, CORO1C,
SPTAN1, RAB1B, SNRPF, RPL3, G3BP2, GGH, RPS9, RPS6, MAP1LC3A, MAT2A, AMOT, PRDX3, FLYWCH2, NME1, CPSF6, RBM34, DDX21, THOC6, ST13P4, NRF1, TECR, MICOS13, SERPINB3, RPL21, CEPT1,
HNRNPA1, CFL1, TIMP2, IPO7, STRAP, HSP90AA1, DHX30, USF2, FLNC, RPS8, PPP6R3, SAMHD1, H1-10, PAIP2, NUBP2, RPS27, TRIM41, HSPA5, HSP90AA2P, GM2A, YWHAZ, SNRNP70, NUP214, DDX5, CALR,
TOMM70, KPNA4, SQSTM1, ATP5MK, ACTA2, PABPC4, TMED10, NAP1L4, UBE2L3, DDOST, BAG4, YWHAB, TP53BP2, NME2, MTAP, HYOU1, ENO1, NUDT1, CCDC85C, RBM4B, RTCB, FAF2, RPL5, MIF, KRT77,
RPS25, SRSF4, MTA1, AMPD1, NOP2, MAP1LC3B, SMARCB1, SLC7A5, KRT3, TGM1, SLC25A11, TUBB4A, KRT14, YBX1, NUP88, CPVL, RPL13, ANKFY1, LRRC15, TIMM23, SNRPB, NUCLEOLIN, SGTA, FYCO1, NAP1L1,
PSPC1, EEF1A2, MCCC2, DDX17, DECR1, GCDH, WDR5, NUP93, CUL9, HNRNPA3, PRPH, PRDX6, TRAP1, ALYREF, TBC1D2B, RBM39, EEF1G, FKBP8, DHX15, AAK1, MYBBP1A, RPS20, EIF5A, TIMMDC1, EEF1B2,
AKAP8L, ALG1, SLC25A5, RANBP2, GTF3C6, SMC3, CTPS1, C18orf32, DARS1, RPL34, YWHAQ, SSR1, MTA2, CKB, TMC1, IQCB1, CSNK2A2, TGM3, KRT27, ALDH3A2, PKM, WDR6, POLR2H, LANCL1, SRSF10,
PURA, HACD3, PSMB5, ERH, AMOTL1, RPS16, DENND3, HNRNPH2, GTF3C1, TRIM28, ATG7, EFTUD2, THOC2, RPS17, C1QBP, STIP1, PYGL, HADHB, EIF6, DNAJA1, OSBPL8, RBMX, DPM1, RPS14, ATP5PO,
ELAVL1, SAFB, RPL11, SEC23A, SLC25A10, RBM28, DHX9, MTPN, PELO, TRA2A, RBM14, RPL18A, HSP90B1, RCBTB1, WDR48, PABPN1, NCBP1, SEC24C, SHMT1, PGRMC1, MPDZ, ACAD11, DNAJB12, TIA1, VPS26A,
TUT4, EXOSC3, SLC3A2, TTC1, MAP1A, MGME1, UBE2N, METTL21A, DAZAP1, EMD, PRKAR2A, CCT4, YWHAH, PPP2R5E, H2AC4, MAP4, TSR2, PDCD6, HNRNPR, RAPGEF2, PRDX2, SNRPG, HNRNPU, RPL10A, TARS2,
KHDRBS1, DDX20, TRIM45, XPNPEP3, NUP98, CCT7, AHSA1, ATP1A1

Link: http://www.ncbi.nlm.nih.gov/gene/22824
